Set: CEACAM3
Species: Homo sapiens
Database: Harmonizome dataset Pathway Commons Protein-Protein Interactions
Description: carcinoembryonic antigen-related cell adhesion molecule 3. This gene encodes a member of the family of carcinoembryonic antigen-related cell adhesion molecules (CEACAMs), which are used by several bacterial pathogens to bind and invade host cells. The encoded transmembrane protein directs phagocytosis of several bacterial species that is dependent on the small GTPase Rac. It is thought to serve an important role in controlling human-specific pathogens by the innate immune system. Alternatively spliced transcript variants have been described. [provided by RefSeq, Mar 2013] (NCBI Entrez Gene Database, 1084)
Link: http://www.ncbi.nlm.nih.gov/gene/1084
Set type: interacting protein
Association: protein-protein associations from low-throughput or high-throughput protein-protein interaction data
Measurement: association by data aggregation

Genes (4):
- CEACAM1 (CEA cell adhesion molecule 1)
- S100A8 (S100 calcium binding protein A8)
- SRC (SRC proto-oncogene, non-receptor tyrosine kinase)
- CSNK1A1L (casein kinase 1 alpha 1 like)
